# MEIS2 (Meis homeobox 2)

Organism: Homo sapiens
Source: ChEA3 tissue library, muscle
Content: genes co-expressed with the factor in samples of this tissue

Co-expressed genes (299):
CYFIP2, ADGRB2, PKP2, SORCS3, DNAJC6, GJA3, FBN2, TRIM24, CACNB2, TMEM200C, ZMYM3, SALL2, KCNJ5, CXXC4, DSP, PTPRD, NINL, TDRP, DENND5B, NAV2, EZR, EFNB3, KIF26B, DLG3, RBPMS,
GATA4, MACROH2A1, ARHGAP42, TBX20, NOL4L, RYR2, ATP1A1, NUDT4, PPP1R13B, EPB41L3, ENTPD4, GATA5, SLC30A3, MYOCD, ARHGAP31, BMP7, MYEF2, ADGRL1, KDM5B, MIR1915HG, CTPS2, C1orf226, HCN4, NOS1AP, PTH1R,
JPH3, NSUN7, DAB1, KNDC1, PALM2AKAP2, BMP2, CIMAP3, MTUS2, IGF2BP1, BIK, PLCXD3, PCYT1B, CGNL1, ETV1, MCC, CTTNBP2, NEBL, TJP1, ZC4H2, PCDHAC2, WEE1, PFKP, MACROH2A2, ZNF608, FGF18,
FBH1, TGIF2, KCNIP4, RBPMS2, CORIN, PDK1, IGSF3, COL4A6, SETD5, VANGL2, CELSR1, XPR1, PRICKLE1, DPP3P2, BAMBI, MEX3A, HAND2, CCNJL, PCDHA3, INTS6L, SHROOM2, DCAKD, VCAM1, ARID1A, TRPC3,
GATA6, DNAJC5G, CACHD1, ZNF334, NREP, BMP5, ASXL3, GRIP1, PLEKHA8, NAV1, TSPYL3, MYL4, NISCH, COL4A5, PBX3, PRKCZ, LIX1, SOX12, SGPL1, ABI2, HEPH, PHF21A, FRMD4B, NLGN3, HIC2,
PCDH7, TBX10, SMARCA1, RIMS3, AFDN, KCNMB4, LRATD2, IGF2BP2, KCNH2, RP11-415I12.2, DOC2GP, PCDHAC1, PRDM16, CNTN5, CDH2, GDF11, GABBR1, MARK1, QPRT, FBXL7, TNNT2, SLC8A1, MGAT3, TMEM178A, DIPK1B,
NKX2-5, CCDC160, PHF21B, WDR86, RALYL, TANC1, RNASEH1P1, BEX4, SMAD6, KIDINS220, EPOR, PAQR6, SPSB4, PDK3, TLE6, PARD6G, ZFP36L1, PCDHA11, ELFN1, EMILIN2, MMP15, ELAPOR2, CHD4, LAPTM4B, CXADR,
DCAF7, IRX4, PCDHA8, AKIRIN1, MAN1C1, CADPS, TSPAN18, AL034550.1, SINHCAF, ERBB2, ZNRF3, FAM222A, RASL11B, ISOC1, ATP1B2, FIGN, IGF2BP3, VSTM2L, TNFRSF19, PLEKHA7, NIPSNAP1, SORCS1, LRRN4, FXYD6, MATCAP2,
FGD6, GCNT2, PLEKHG4B, CREM, CACNA1C, CERS4, DPY19L2P1, SYDE2, LINGO1, OR2H2, DIP2B, EPHB3, LRRC4B, STK26, OBSL1, ZMIZ1, MAPK4, SORD, CHKA, NAP1L3, NSD3, RP11-350D17.3, GUCY1A1, MYCN, LRFN1,
SIPA1L2, SREBF2, RBFOX2, PLPPR3, CDH3, ALPK2, KCNC3, SAMTOR, PDE6B, CASKIN1, ARID3B, PCDHA2, ACVR1B, USP51, BAZ2A, ROR1, SYNGAP1, EPHA7, TRPC1, RIMKLA, CCDC8, MCRIP2P1, RSF1, SALL1, CBL,
KDM6A, TNRC18, CMTM4, PNMA3, MDK, TARDBPP2, SLC38A1, EFHC2, LYZL4, BCL9, REST, ODAM, FAM169A, ISYNA1, ARID3A, ARMH4, KIF21A, EXOC6B, MSX2, TANC2, KCNH7, CCDC141, FGD1, WASF1, NOD1,
TMEM163, RAB3IP, PCDHB2, RUNX1T1, SMIM10L2A, SPMIP4, OGDHL, WSB1, MYZAP, GOLIM4, SNAP91, F11R, ZNF467, E2F5, WAC, AFF2, MAP9, LDHB, STRBP, CHMP4C, TBX5, INPP5F, DNAH10OS, MAML3
